Organism: Xenopus laevis
Source: Alliance of Genome Resources disease annotations
Evidence codes: IEA electronic annotation

Associated genes (2):
- chd7.L (chromodomain helicase DNA binding protein 7 L homeolog): implicated via orthology, IEA based on CHD7 (Hsa)
- chd7.S (chromodomain helicase DNA binding protein 7 S homeolog): implicated via orthology, IEA based on CHD7 (Hsa)

Disease: CHARGE syndrome
A syndrome that is characterized by a pattern of congenital anomalies including choanal atresia and malformations of the heart, inner ear, and retina.
Identifier: DOID:0050834
Synonyms: CHARGE association; CHARGE Association--Coloboma, Heart Anomaly, Choanal Atresia, Retardation, Genital and Ear Anomalies; CHARGE Associations; CHARGE Syndromes; CHD7-RELATED CHARGE SYNDROME; familial CHARGE syndrome
Parent terms: is a syndrome; is a Multiple Abnormalities
